transmembrane-ephrin receptor activity (GO:0005005)
Homo sapiens, miEAA, GO Annotations indirect mature

microRNAs (211):
hsa-let-7a-5p, hsa-let-7b-5p, hsa-let-7c-5p, hsa-let-7d-5p, hsa-let-7e-5p, hsa-let-7f-5p, hsa-let-7g-5p, hsa-let-7i-5p, hsa-miR-106a-5p, hsa-miR-106b-5p, hsa-miR-10a-5p, hsa-miR-10b-3p, hsa-miR-10b-5p, hsa-miR-1233-5p, hsa-miR-1237-3p, hsa-miR-1248, hsa-miR-1249-5p, hsa-miR-1250-3p, hsa-miR-1255a, hsa-miR-1255b-5p, hsa-miR-125b-5p, hsa-miR-1273h-5p, hsa-miR-1275, hsa-miR-1277-5p, hsa-miR-128-3p,
hsa-miR-129-1-3p, hsa-miR-129-2-3p, hsa-miR-1296-3p, hsa-miR-130b-3p, hsa-miR-132-3p, hsa-miR-141-3p, hsa-miR-143-5p, hsa-miR-147a, hsa-miR-149-3p, hsa-miR-150-5p, hsa-miR-151a-3p, hsa-miR-153-5p, hsa-miR-17-5p, hsa-miR-181a-5p, hsa-miR-185-5p, hsa-miR-18a-3p, hsa-miR-190a-3p, hsa-miR-1911-3p, hsa-miR-196a-5p, hsa-miR-200a-3p, hsa-miR-202-3p, hsa-miR-204-5p, hsa-miR-20a-5p, hsa-miR-20b-5p, hsa-miR-21-5p,
hsa-miR-210-3p, hsa-miR-211-5p, hsa-miR-2116-3p, hsa-miR-216b-5p, hsa-miR-218-5p, hsa-miR-22-5p, hsa-miR-223-5p, hsa-miR-224-5p, hsa-miR-2278, hsa-miR-26b-5p, hsa-miR-297, hsa-miR-30b-3p, hsa-miR-3124-3p, hsa-miR-3129-3p, hsa-miR-3180-5p, hsa-miR-3191-5p, hsa-miR-320a-3p, hsa-miR-326, hsa-miR-330-3p, hsa-miR-330-5p, hsa-miR-331-3p, hsa-miR-335-5p, hsa-miR-342-3p, hsa-miR-34a-5p, hsa-miR-3609,
hsa-miR-361-5p, hsa-miR-3665, hsa-miR-3675-3p, hsa-miR-3689a-3p, hsa-miR-3689b-3p, hsa-miR-3689c, hsa-miR-3690, hsa-miR-377-3p, hsa-miR-3924, hsa-miR-3934-3p, hsa-miR-3937, hsa-miR-4254, hsa-miR-4275, hsa-miR-4277, hsa-miR-4279, hsa-miR-4290, hsa-miR-4330, hsa-miR-4436b-5p, hsa-miR-4446-5p, hsa-miR-4447, hsa-miR-4458, hsa-miR-4468, hsa-miR-4472, hsa-miR-4481, hsa-miR-4500,
hsa-miR-450b-5p, hsa-miR-4525, hsa-miR-455-3p, hsa-miR-4645-5p, hsa-miR-4665-5p, hsa-miR-4667-3p, hsa-miR-4673, hsa-miR-4691-5p, hsa-miR-4713-5p, hsa-miR-4723-5p, hsa-miR-4728-5p, hsa-miR-4733-3p, hsa-miR-4735-5p, hsa-miR-4736, hsa-miR-4745-5p, hsa-miR-4755-5p, hsa-miR-4760-5p, hsa-miR-4762-5p, hsa-miR-4775, hsa-miR-4779, hsa-miR-4795-5p, hsa-miR-4796-3p, hsa-miR-484, hsa-miR-490-5p, hsa-miR-497-3p,
hsa-miR-498-5p, hsa-miR-5006-3p, hsa-miR-5010-3p, hsa-miR-5010-5p, hsa-miR-5011-3p, hsa-miR-5011-5p, hsa-miR-505-3p, hsa-miR-511-3p, hsa-miR-518a-5p, hsa-miR-518c-5p, hsa-miR-5193, hsa-miR-519a-3p, hsa-miR-519b-3p, hsa-miR-519c-3p, hsa-miR-519d-3p, hsa-miR-519d-5p, hsa-miR-520d-5p, hsa-miR-520f-5p, hsa-miR-524-5p, hsa-miR-526b-3p, hsa-miR-526b-5p, hsa-miR-527, hsa-miR-532-3p, hsa-miR-548ah-5p, hsa-miR-548ao-5p,
hsa-miR-548aw, hsa-miR-548ax, hsa-miR-548az-5p, hsa-miR-548c-3p, hsa-miR-548t-5p, hsa-miR-5583-5p, hsa-miR-5584-3p, hsa-miR-567, hsa-miR-5696, hsa-miR-5698, hsa-miR-574-5p, hsa-miR-577, hsa-miR-578, hsa-miR-579-3p, hsa-miR-590-3p, hsa-miR-592, hsa-miR-597-5p, hsa-miR-603, hsa-miR-605-5p, hsa-miR-6077, hsa-miR-615-3p, hsa-miR-623, hsa-miR-625-5p, hsa-miR-627-3p, hsa-miR-656-3p,
hsa-miR-664b-3p, hsa-miR-6744-5p, hsa-miR-6757-3p, hsa-miR-676-5p, hsa-miR-6764-3p, hsa-miR-6778-5p, hsa-miR-6779-3p, hsa-miR-6779-5p, hsa-miR-6780a-5p, hsa-miR-6785-5p, hsa-miR-6792-3p, hsa-miR-6797-5p, hsa-miR-6799-5p, hsa-miR-6814-5p, hsa-miR-6818-5p, hsa-miR-6824-3p, hsa-miR-6825-5p, hsa-miR-6832-3p, hsa-miR-6835-3p, hsa-miR-6867-5p, hsa-miR-6868-3p, hsa-miR-6870-5p, hsa-miR-6883-5p, hsa-miR-7106-5p, hsa-miR-7111-5p,
hsa-miR-7150, hsa-miR-7154-3p, hsa-miR-765, hsa-miR-7702, hsa-miR-7844-5p, hsa-miR-8061, hsa-miR-8485, hsa-miR-92a-3p, hsa-miR-93-5p, hsa-miR-9500, hsa-miR-98-5p
